# nuclear envelope lumen

Organism: Homo sapiens
Source: Harmonizome dataset GO Cellular Component Annotations 2015
Set type: cellular component

The region between the two lipid bilayers of the nuclear envelope; 20-40 nm wide. (Gene Ontology, GO_0005641)

Genes (8):
SORL1, TUBB, CACYBP, ALOX5, IGF2R, PTGES, BCHE, APP

Link: http://amigo.geneontology.org/amigo/term/GO:0005641
